# pontocerebellar hypoplasia type 1B

Organism: Rattus norvegicus
Source: Alliance of Genome Resources disease annotations
Evidence codes: IEA electronic annotation

A severe pontocerebellar hypoplasia that is characterized by hypotonia, progressive microcephaly and developmental delay, has material basis in autosomal recessive inheritance of mutation in the EXOSC3 gene.

Associated genes (1):
- Exosc3 (exosome component 3): implicated via orthology, IEA based on EXOSC3 (Hsa), RRP40 (Sce), Rrp40 (Dme), exosc3 (Dre)

Identifier: DOID:0060266
Synonyms: EXOSC3-RELATED CONDITION; PCH1B
Parent terms: is a autosomal recessive disease; is a pontocerebellar hypoplasia type 1
